microRNA set: Siglece
Species: Mus musculus
Database: miEAA, miRTarBase mature

microRNAs (10):
mmu-miR-10a-5p, mmu-miR-10b-5p, mmu-miR-3102-5p, mmu-miR-339-5p, mmu-miR-431-5p, mmu-miR-432, mmu-miR-470-5p, mmu-miR-669e-5p, mmu-miR-690, mmu-miR-706
